Set: MED6
Species: Homo sapiens
Database: Enrichr library huMAP
Set type: proteins that physically interact with the named protein or belong to its complex
Resource: http://proteincomplexes.org/

Genes (10):
- CDK19 (cyclin dependent kinase 19)
- MED12L (mediator complex subunit 12L)
- MED13 (mediator complex subunit 13)
- MED14 (mediator complex subunit 14)
- MED17 (mediator complex subunit 17)
- MED20 (mediator complex subunit 20)
- MED23 (mediator complex subunit 23)
- MED25 (mediator complex subunit 25)
- MED27 (mediator complex subunit 27)
- MED29 (mediator complex subunit 29)
